microRNA set: DBNDD1
Species: Homo sapiens
Database: miEAA, NPInter mature

microRNAs (1):
- hsa-miR-22-3p
